# spondylocostal dysostosis 4

Organism: Homo sapiens
Source: Alliance of Genome Resources disease annotations
Evidence codes: IAGP association of genotype and phenotype; IEA electronic annotation

A spondylocostal dysostosis that has material basis in heterozygous or compound homozygous mutation in the HES7 gene on chromosome 17p13.1.

Associated genes (1):
- HES7 (hes family bHLH transcription factor 7): implicated, IAGP | implicated via orthology, IEA based on Hes7 (Mmu)

Identifier: DOID:0112364
Synonyms: HES7-RELATED CONDITION; SCDO4; spondylocostal dysostosis 4, autosomal recessive
Parent terms: is a Spondylocostal Dysostosis, Autosomal Recessive
